Relations of Homo sapiens SLC1A3 in MSigDB transcription factor motif sets, through Pathway Commons

SLC1A3 has its expression controlled by CUX1; MYOG; TP53.